Gene set: RAD54L
Species: Homo sapiens
Database: Harmonizome dataset Pathway Commons Protein-Protein Interactions
Description: RAD54-like (S. cerevisiae). The protein encoded by this gene belongs to the DEAD-like helicase superfamily, and shares similarity with Saccharomyces cerevisiae Rad54, a protein known to be involved in the homologous recombination and repair of DNA. This protein has been shown to play a role in homologous recombination related repair of DNA double-strand breaks. The binding of this protein to double-strand DNA induces a DNA topological change, which is thought to facilitate homologous DNA paring, and stimulate DNA recombination. Alternative splicing results in multiple transcript variants encoding the same protein.[provided by RefSeq, Dec 2008] (NCBI Entrez Gene Database, 8438)
Link: http://www.ncbi.nlm.nih.gov/gene/8438
Set type: interacting protein
Association: protein-protein associations from low-throughput or high-throughput protein-protein interaction data
Measurement: association by data aggregation

Genes (14):
- E2F4 (E2F transcription factor 4)
- BABAM1 (BRISC and BRCA1 A complex member 1)
- UBC (ubiquitin C)
- EME1 (essential meiotic structure-specific endonuclease 1)
- BCR (BCR activator of RhoGEF and GTPase)
- TAF1 (TATA-box binding protein associated factor 1)
- MAX (MYC associated transcriptional regulator X)
- RAD51 (RAD51 recombinase)
- HECW2 (HECT, C2 and WW domain containing E3 ubiquitin protein ligase 2)
- E2F1 (E2F transcription factor 1)
- TERF1 (telomeric repeat binding factor 1)
- MYC (MYC proto-oncogene, bHLH transcription factor)
- STRN (striatin)
- TNKS2 (tankyrase 2)
